Disease: Cortical gyral simplification
Species: Homo sapiens
Database: DisGeNET, all sources
UMLS: C2749675
Class: Finding

Score 0.1 to 0.3 (39):
- ASNS (asparagine synthetase (glutamine-hydrolyzing))
- CDK6 (cyclin dependent kinase 6)
- CENPE (centromere protein E)
- CSNK2A1 (casein kinase 2 alpha 1)
- DYNC1I2 (dynein cytoplasmic 1 intermediate chain 2)
- ERCC1 (ERCC excision repair 1, endonuclease non-catalytic subunit)
- FOXG1 (forkhead box G1)
- KIF11 (kinesin family member 11)
- SON (SON DNA and RNA binding protein)
- VLDLR (very low density lipoprotein receptor)
- XRCC4 (X-ray repair cross complementing 4)
- DCHS1 (dachsous cadherin-related 1)
- MPDZ (multiple PDZ domain crumbs cell polarity complex component)
- COPB2 (coat protein complex I subunit beta 2)
- KIF14 (kinesin family member 14)
- TRAIP (TRAF interacting protein)
- KATNB1 (katanin regulatory subunit B1)
- TUBB3 (tubulin beta 3 class III)
- PLK4 (polo like kinase 4)
- CLP1 (cleavage factor polyribonucleotide kinase subunit 1)
- CIT (citron rho-interacting serine/threonine kinase)
- TREX1 (three prime repair exonuclease 1)
- PNKP (polynucleotide kinase 3'-phosphatase)
- CEP152 (centrosomal protein 152)
- ANKLE2 (ankyrin repeat and LEM domain containing 2)
- RTTN (rotatin)
- C2CD3 (C2 domain containing 3 centriole elongation regulator)
- AHDC1 (AT-hook DNA binding motif containing 1)
- PSAT1 (phosphoserine aminotransferase 1)
- DONSON (DNA replication fork stabilization factor DONSON)
- GMNN (geminin DNA replication inhibitor)
- IER3IP1 (immediate early response 3 interacting protein 1)
- NDE1 (nudE neurodevelopment protein 1)
- OSGEP (O-sialoglycoprotein endopeptidase)
- ZNF335 (zinc finger protein 335)
- ATRIP (ATR interacting protein)
- TUBGCP6 (tubulin gamma complex component 6)
- ASPM (assembly factor for spindle microtubules)
- WDR62 (WD repeat domain 62)
